Organism: Mus musculus
Source: PathWhiz, Enrichment Map gene sets
Note: members projected from human orthologs

Genes (40):
- Kcnj4 (potassium inwardly-rectifying channel, subfamily J, member 4)
- Hcn4 (hyperpolarization-activated, cyclic nucleotide-gated K+ 4)
- Kcnh2 (potassium voltage-gated channel, subfamily H (eag-related), member 2)
- Kcna5 (potassium voltage-gated channel, shaker-related subfamily, member 5)
- Sntb2 (syntrophin, basic 2)
- Cacna2d2 (calcium channel, voltage-dependent, alpha 2/delta subunit 2)
- Adrb1 (adrenergic receptor, beta 1)
- Abcc8 (ATP-binding cassette, sub-family C member 8)
- Chrm2 (cholinergic receptor, muscarinic 2, cardiac)
- Sntb1 (syntrophin, basic 1)
- Cacna1g (calcium channel, voltage-dependent, T type, alpha 1G subunit)
- Tpm2 (tropomyosin 2, beta)
- Atp1a3 (ATPase, Na+/K+ transporting, alpha 3 polypeptide)
- Atp1b3 (ATPase, Na+/K+ transporting, beta 3 polypeptide)
- Snta1 (syntrophin, acidic 1)
- Cacna1c (calcium channel, voltage-dependent, L type, alpha 1C subunit)
- Abcc9 (ATP-binding cassette, sub-family C member 9)
- Prkar1a (protein kinase, cAMP dependent regulatory, type I, alpha)
- Kcnk1 (potassium channel, subfamily K, member 1)
- Kcne1 (potassium voltage-gated channel, Isk-related subfamily, member 1)
- Slc8a1 (solute carrier family 8 (sodium/calcium exchanger), member 1)
- Kcnd3 (potassium voltage-gated channel, Shal-related family, member 3)
- Kcnj2 (potassium inwardly-rectifying channel, subfamily J, member 2)
- Kcnj5 (potassium inwardly-rectifying channel, subfamily J, member 5)
- Kcnj3 (potassium inwardly-rectifying channel, subfamily J, member 3)
- Atp1b2 (ATPase, Na+/K+ transporting, beta 2 polypeptide)
- Atp1a2 (ATPase, Na+/K+ transporting, alpha 2 polypeptide)
- Dlg1 (discs large MAGUK scaffold protein 1)
- Kcnq1 (potassium voltage-gated channel, subfamily Q, member 1)
- Scn5a (sodium channel, voltage-gated, type V, alpha)
- Atp1b1 (ATPase, Na+/K+ transporting, beta 1 polypeptide)
- Cacnb1 (calcium channel, voltage-dependent, beta 1 subunit)
- Ryr2 (ryanodine receptor 2, cardiac)
- Cacna1h (calcium channel, voltage-dependent, T type, alpha 1H subunit)
- Kcnj8 (potassium inwardly-rectifying channel, subfamily J, member 8)
- Kcnj11 (potassium inwardly rectifying channel, subfamily J, member 11)
- Prkaca (protein kinase, cAMP dependent, catalytic, alpha)
- Atp2a2 (ATPase, Ca++ transporting, cardiac muscle, slow twitch 2)
- Atp1a1 (ATPase, Na+/K+ transporting, alpha 1 polypeptide)
- Kcne2 (potassium voltage-gated channel, Isk-related subfamily, gene 2)

Pathway: Dobutamine Action Pathway
Identifier: PW000639
